Aortic Diseases
Homo sapiens, Enrichr library DisGeNET

Set type: genes associated with a disease
Resource: https://www.disgenet.org

Genes (24):
LOX LAMC1 TGFB2 CAT CDKN2B-AS1 MAT2A S100A12 ACTA2 MMP2 CDKN2B AGER COL3A1 FBN1 SELENOP SOD2 PRKG1 FLNA COL4A5 MMP9 VCAM1 ELN SOD1 TSC2 FOXE3
